platelet activation (II) (M32.1)
Homo sapiens, Blood transcription modules (Li and others, 2014)

Genes (21):
ACAP1, ACTN4, AKT1, AP2M1, DNM2, EHMT2, FLNA, GNAI2, GNB2, HGS, MAP2K2, MAP7D1, MLF2, NBEAL2, PFN1, PKN1, PNPLA6, SIPA1, TGFB1, TLN1, ZYX
